Organism: Mus musculus
Source: MSigDB 2026.2.Mm, Mammalian Phenotype Ontology

Members (74):
- Stat6 (signal transducer and activator of transcription 6)
- Mir31 (microRNA 31)
- Id2 (inhibitor of DNA binding 2)
- Cdh3 (cadherin 3)
- Stat5a (signal transducer and activator of transcription 5A)
- Tgfb1i1 (transforming growth factor beta 1 induced transcript 1)
- Mfge8 (milk fat globule EGF and factor V/VIII domain containing)
- Etv4 (ets variant 4)
- Gja1 (gap junction protein, alpha 1)
- Kdm5b (lysine demethylase 5B)
- Ahr (aryl-hydrocarbon receptor)
- Akt1 (Akt serine/threonine kinase 1)
- Lif (leukemia inhibitory factor)
- Cited1 (Cbp/p300-interacting transactivator with Glu/Asp-rich carboxy-terminal domain 1)
- Rln1 (relaxin 1)
- Brca2 (breast cancer 2, early onset)
- Sirt1 (sirtuin 1)
- Phb1 (prohibitin 1)
- Dgat1 (diacylglycerol O-acyltransferase 1)
- Neat1 (nuclear paraspeckle assembly transcript 1 (non-protein coding))
- Ttc9 (tetratricopeptide repeat domain 9)
- Bcl2l11 (BCL2 like 11)
- Slit2 (slit guidance ligand 2)
- Skil (SKI-like proto-oncogene)
- Adam17 (a disintegrin and metallopeptidase domain 17)
- Tnfaip3 (tumor necrosis factor, alpha-induced protein 3)
- Erbb3 (erb-b2 receptor tyrosine kinase 3)
- Gt(ROSA)26Sor (gene trap ROSA 26, Philippe Soriano)
- Foxb1 (forkhead box B1)
- Prl (prolactin)
- Cav1 (caveolin 1, caveolae protein)
- Slc30a2 (solute carrier family 30 (zinc transporter), member 2)
- Gsn (gelsolin)
- Net1 (neuroepithelial cell transforming gene 1)
- Hras (Hras proto-oncogene, GTPase)
- Pgr (progesterone receptor)
- Rb1 (RB transcriptional corepressor 1)
- Gpat4 (glycerol-3-phosphate acyltransferase 4)
- Cbl (Cbl proto-oncogene)
- Ddr1 (discoidin domain receptor family, member 1)
- Mtdh (metadherin)
- Esr1 (estrogen receptor 1 (alpha))
- Mybl1 (Myb proto-oncogene like 1)
- Frmd3 (FERM domain containing 3)
- Itga2 (integrin alpha 2)
- Edar (ectodysplasin-A receptor)
- Kiss1r (KISS1 receptor)
- B4galt1 (UDP-Gal:betaGlcNAc beta 1,4- galactosyltransferase, polypeptide 1)
- Hprt1 (hypoxanthine phosphoribosyltransferase 1)
- Cebpb (CCAAT/enhancer binding protein beta)
- Nme1 (NME/NM23 nucleoside diphosphate kinase 1)
- Med1 (mediator complex subunit 1)
- Becn1 (beclin 1, autophagy related)
- Lep (leptin)
- Cuzd1 (CUB and zona pellucida-like domains 1)
- Cdkn2c (cyclin dependent kinase inhibitor 2C)
- Olfm1 (olfactomedin 1)
- Mir193b (microRNA 193b)
- Csf1 (colony stimulating factor 1 (macrophage))
- Fancl (Fanconi anemia, complementation group L)
- Sfn (stratifin)
- Ncoa3 (nuclear receptor coactivator 3)
- Areg (amphiregulin)
- Gal (galanin and GMAP prepropeptide)
- Bhlha15 (basic helix-loop-helix family, member a15)
- Igfbp7 (insulin-like growth factor binding protein 7)
- Fgf10 (fibroblast growth factor 10)
- Esr2 (estrogen receptor 2 (beta))
- Foxa1 (forkhead box A1)
- Cebpd (CCAAT/enhancer binding protein delta)
- Robo1 (roundabout guidance receptor 1)
- Chuk (conserved helix-loop-helix ubiquitous kinase)
- Mrtfa (myocardin related transcription factor A)
- Brca1 (breast cancer 1, early onset)

Gene set: MP_ABNORMAL_MAMMARY_GLAND_EPITHELIUM_MORPHOLOGY
any structural anomaly of the mammary gland epithelium which is normally enveloped by a basement membrane, embedded into fatty connective tissue stroma, and organized as a bilayer, with an inner luminal layer of secretory epithelial cells, and an outer basal layer; each cell layer expresses specific molecular markers; luminal epithelial cells are characterized by the expression of the receptors for systemic hormones, i.e. estrogens, progesterone and prolactin, whereas basal cells (aka myoepithelial cells) express smooth muscle contractile proteins; in functionally differentiated mammary gland, during lactation, luminal cells produce milk, whereas myoepithelial cells are contractile and serve for milk expulsion
Exact source: MP:0009504
